microRNA set: SOX4
Species: Homo sapiens
Database: miEAA, TransmiR Transcription factors precursor

microRNAs (3):
- hsa-mir-31
- hsa-mir-1269a
- hsa-mir-129-2
